ZNF550 (zinc finger protein 550)
Homo sapiens, TransmiR v3, ChIP-seq

Level 1: binding at a predicted promoter (6):
hsa-mir-1302-10, hsa-mir-1302-3, hsa-mir-3648-2, hsa-mir-10396a, hsa-mir-7-3, hsa-mir-12136

Level 2: binding at a promoter supported by high-throughput data (1):
- hsa-mir-6859-3
